GO term: negative regulation of interleukin-1 alpha production
Species: Homo sapiens
Database: Gene Ontology annotations
Description: Any process that stops, prevents, or reduces the frequency, rate, or extent of interleukin-1 alpha production.
Identifier: GO:0032690
Synonyms: down regulation of interleukin-1 alpha production; down-regulation of interleukin-1 alpha production; downregulation of interleukin-1 alpha production; negative regulation of IL-1 alpha production
Parent terms: is a regulation of interleukin-1 alpha production; is a negative regulation of interleukin-1 production
Regulates: negatively regulates interleukin-1 alpha production
Aspect: biological process
Evidence codes: IDA direct assay; ISS sequence or structural similarity; NAS non-traceable author statement

Genes annotated directly (7):
- CX3CL1 (C-X3-C motif chemokine ligand 1): involved in, ISS (happens during cellular response to lipopolysaccharide; occurs in microglial cell; part of negative regulation of microglial cell activation; happens during cellular response to lipopolysaccharide; occurs in glial cell)
- IL1A (interleukin 1 alpha): involved in, NAS PMID:23847621
- IL1R2 (interleukin 1 receptor type 2): involved in, NAS PMID:23847621
- IL1RAP (interleukin 1 receptor accessory protein): involved in, NAS PMID:23847621
- MIR142 (microRNA 142): acts upstream of, IDA (occurs in keratinocyte; part of negative regulation of inflammatory response) PMID:22870299
- MIR181A2 (microRNA 181a-2): involved in, IDA (part of negative regulation of inflammatory response; occurs in monocyte) PMID:23516523
- MIR181C (microRNA 181c): involved in, ISS PMID:31172560

Complexes and other annotated entities (1):
- Interleukin-1 alpha decoy receptor-ligand type 2 complex: involved in, NAS PMID:23847621
